Gene set: chronic lymphatic leukemia
Species: Homo sapiens
Database: Harmonizome dataset HPO Gene-Disease Associations
Description: A chronic leukemia characterized by abnormal B-lymphocytes and often generalized lymphadenopathy. In patients presenting predominately with blood and bone marrow involvement it is called chronic lymphocytic leukemia (CLL); in those predominately with enlarged lymph nodes it is called small lymphocytic lymphoma. These terms represent spectrums of the same disease. (Experimental Factor Ontology, EFO_0000095)
Link: http://compbio.charite.de/hpoweb/showterm?id=HP:0005550
Set type: phenotype
Association: gene-phenotype associations by mapping disease genes to disease phenotypes
Measurement: association by data aggregation

Genes (2):
BCL3, CES1
